# PMC3218933__F2

Organism: Homo sapiens
Source: Harmonizome dataset PFOCR Pathway Figure Associations 2024
Set type: pathway
Association: protein-pathway associations extracted from figures in published literature
Measurement: association by literature curation

Cross-talk among embryonic signaling pathways and experimental inhibitors (Pathway Figure Optical Character Recognition, )

Genes (21):
- CTNNB1 (catenin beta 1)
- DKK1 (dickkopf Wnt signaling pathway inhibitor 1)
- DKK3 (dickkopf Wnt signaling pathway inhibitor 3)
- FOXC1 (forkhead box C1)
- GRB2 (growth factor receptor bound protein 2)
- GSK3B (glycogen synthase kinase 3 beta)
- HES1 (hes family bHLH transcription factor 1)
- HEY1 (hes related family bHLH transcription factor with YRPW motif 1)
- IHH (Indian hedgehog signaling molecule)
- JAG1 (jagged canonical Notch ligand 1)
- JAG2 (jagged canonical Notch ligand 2)
- NOTCH1 (notch receptor 1)
- NOTCH2 (notch receptor 2)
- NOTCH3 (notch receptor 3)
- NOTCH4 (notch receptor 4)
- PTEN (phosphatase and tensin homolog)
- SFRP1 (secreted frizzled related protein 1)
- SMAD2 (SMAD family member 2)
- SMAD3 (SMAD family member 3)
- SMAD4 (SMAD family member 4)
- SMO (smoothened, frizzled class receptor)

Study: PMC3218933
Link: https://pfocr.wikipathways.org/figures/PMC3218933__F2.html
